Organism: Saccharomyces cerevisiae
Source: YeastEnrichr library GO Biological Process 2018
Set type: genes annotated to a Gene Ontology biological process

Genes (60):
POP2, GCN20, SSD1, RLI1, PBP1, MRPL23, PPH22, ASC1, MTQ1, PUF6, PAB1, SNF1, TPD3, RQC2, GCN1, NOT5, EBS1, UPF3, NOT3, FUN12, RKR1, DOM34, TPA1, RPL16A, VTS1,
DHH1, HBS1, MTQ2, PAT1, SLF1, GUF1, ITT1, SLH1, EAP1, CAF40, TMA108, TIF5, PPH21, GCD2, RQC1, PUF4, GCD6, GCD1, CAM1, CAF20, SBP1, NAM7, AEP1, EFB1, NPL3,
MPT5, GLE1, ECM32, GCN3, GCD7, TRM9, RPL16B, GCN2, YOR302W, CDC123

Set: regulation of translation (GO:0006417)
